microRNA: hsa-miR-599
Species: Homo sapiens
Database: ENCORI (starBase), predicted sites supported by Argonaute CLIP-seq

Targets (1025):
ABCA1, ABHD2, ABHD5, ABI2, ABL2, ABLIM1, AC007192.1, AC008575.1, AC009879.3, AC012213.5, AC021087.5, AC099850.2, AC132217.2, AC244197.3, ACADM, ACBD5, ACLY, ACSL4, ACSL6, ACTA2, ACTR1B, ACVR1, ACVR2B, ADAM12, ADAM23,
ADAMTS1, ADD2, AFF1, AGFG1, AGO1, AHR, AK3, AK5, AKAP6, AKIRIN1, AL138752.2, AL445524.2, AL445685.3, ALAD, AMER1, AMOTL1, ANK2, ANKFY1, ANKIB1, ANKMY2, ANKRD11, ANKRD13B, ANKRD49, ANKS1A, ANTXR2,
AP2B1, AP2M1, AP3M2, APH1B, API5, APOOL, APP, AR, ARF6, ARFGEF1, ARFGEF2, ARFGEF3, ARHGAP29, ARHGAP35, ARIH1, ARL15, ARL5B, ARL8B, ARPP19, ARPP21, ARSK, ARV1, ASF1A, ATF2, ATF3,
ATL3, ATMIN, ATP11A, ATP1B1, ATP2B1, ATP2C1, ATP5MF, ATP6AP2, ATP6V1A, ATRN, ATRNL1, ATXN1, AURKA, BAG4, BAHCC1, BBS7, BCOR, BIRC3, BIRC6, BLOC1S5-TXNDC5, BLTP3A, BMP2K, BOD1L1, BPNT2, BPTF,
BRD4, BRPF3, BRSK1, BRWD3, BTBD3, BTF3, BTLA, C11orf68, C11orf87, C12orf76, C21orf91, C2orf69, C5orf24, C6orf120, C9orf72, CA2, CAB39, CALD1, CALM1, CALU, CAMK2D, CAMK4, CANX, CAPN2, CARM1,
CARNMT1, CASP6, CAVIN1, CBFB, CBX1, CCDC117, CCDC59, CCDC68, CCND1, CCND2, CCNG1, CCPG1, CCSAP, CCT5, CD200, CD276, CD55, CD58, CD59, CD74, CDC42EP3, CDCA7, CDH1, CDIN1, CDK1,
CDK17, CDK19, CDK6, CDKN1B, CEBPG, CELF2, CELF4, CERK, CERS2, CERS6, CFAP97, CFL2, CHAC1, CHCHD10, CHD4, CHD9, CHGB, CHL1, CHML, CHN1, CHP1, CHRNB2, CHST3, CLASP1, CLCC1,
CLDN1, CLDND1, CLIC4, CLIP1, CLIP4, CLOCK, CLPX, CLSTN2, CMTM4, CNKSR3, CNOT6, CNOT7, CNP, CNTFR, COL19A1, COL2A1, COMMD7, COP1, CORO6, CPD, CPE, CPEB3, CPNE8, CPSF1, CRCP,
CREB1, CREB3L2, CREBRF, CRIM1, CRKL, CRYBG3, CS, CSGALNACT2, CSNK1G3, CTDSPL2, CTPS2, CUL4B, CYP1B1, CYP2S1, CYTH3, DAB2, DBNL, DCN, DCTD, DDX6, DDX60L, DEK, DESI2, DHX15, DICER1,
DIP2B, DLG1, DLG5, DLGAP4, DMD, DNAAF10, DNAJA2, DPP10, DPP3, DPY19L3, DPY19L4, DST, DSTYK, DUT, DVL3, DYRK1A, E2F3, EDEM1, EDN1, EDNRA, EEA1, EEF2K, EFR3A, EGLN1, EGR1,
EGR3, EHMT1, EIF1AX, EIF3F, EIF4A1, EIF4G3, EIF5A, EIF5A2, ELAVL3, ELOA, ELOVL4, ELOVL6, EMSY, EN2, ENC1, ENOPH1, ENPP6, EP400, EPAS1, EPB41L4B, EPM2AIP1, EPS8, ERAP1, ERBB3, ERBIN,
ERGIC2, ERO1A, ERRFI1, ESRP2, ESYT2, ETS2, ETV5, EVI5, EXOC5, FADS1, FAM117A, FAM120A, FAM169A, FAM20B, FAM219A, FAM32A, FAM8A1, FAM91A1, FAR1, FAXDC2, FBXO28, FBXW2, FCF1, FDFT1, FEM1A,
FEM1C, FERMT2, FGF1, FGF12, FGF7, FGFR1, FIGN, FIP1L1, FLNA, FLNC, FLRT2, FMNL3, FOXK2, FOXO1, FOXO3, FOXO4, FOXP1, FPGT, FRMD3, FRMD4A, FSTL1, FUT4, G2E3, G3BP2, GABRA4,
GABRB3, GADD45A, GALNT1, GAREM1, GATAD1, GATAD2A, GBP1, GDAP1, GEMIN5, GFPT1, GLCE, GLO1, GLUD1, GLUL, GLYATL1, GMDS, GMFB, GNA12, GNA13, GNAO1, GNAQ, GNB4, GNS, GOLM2, GPBP1,
GPM6B, GPX8, GRB2, GRHL2, GRHL3, GRIA2, GRPEL2, GSE1, GSPT1, H1-0, H1-4, H2AZ1, HACD3, HACE1, HACL1, HAPSTR1, HDGFL3, HDLBP, HEATR5A, HEG1, HELZ, HIC2, HIPK2, HLF, HLTF,
HMGA2, HMGCS1, HMOX1, HNRNPAB, HNRNPF, HNRNPH3, HNRNPU, HNRNPUL1, HNRNPUL2, HOXA1, HOXA5, HPCAL4, HSD17B12, HSPB7, HYCC2, ICMT, IDS, IFI30, IFT80, IGF1, IGF1R, IGF2, IL13RA1, ILF3, ILRUN,
INHBB, INO80E, INPP5A, INPP5F, INSIG1, INTS2, IPO5, IQGAP1, IQGAP2, IRF2BPL, ISCA1, ITFG1, ITGA4, ITGA5, ITPRIPL2, ITSN2, IWS1, JMJD1C, JUN, KAT2B, KAT6A, KCNJ8, KDELR2, KDM5B, KDM6B,
KHDRBS1, KHSRP, KIAA1217, KIF20A, KIF23, KIF5A, KIF5B, KITLG, KLC1, KLF11, KLF6, KLHL32, KLHL9, KMT2A, KMT2C, KPNA1, KPNA3, KPNB1, KRAS, L1CAM, LAMA4, LAMC1, LAMTOR3, LANCL1, LARP4,
LARP4B, LDLR, LGALS8, LGALSL, LHFPL2, LHFPL6, LIF, LIFR, LIMCH1, LIMD1, LIPG, LMBR1, LMNA, LONRF2, LPGAT1, LPIN2, LPP, LRCH1, LRRC59, LRRC8C, LUZP1, LYRM2, MACIR, MACO1, MAGI1,
MAP1B, MAP3K20, MAP3K21, MAP4, MAP4K4, MAPK14, MAPK1IP1L, MAPK6, MAPK9, MAPRE3, MARCHF6, MARCKS, MARVELD1, MASTL, MAZ, MBLAC2, MBNL1, MBNL2, MBNL3, MBTD1, MCC, MCM3, MED13, MEGF9, MET,
METAP2, MEX3B, MFAP3, MGAT4A, MGME1, MGRN1, MGST1, MIER1, MIER3, MINDY2, MKLN1, MKRN1, MKRN2, MLX, MMP16, MMS22L, MOB1B, MORF4L2, MROH7-TTC4, MRPL49, MRPL50, MRPS27, MTAP, MTCL1, MTF1,
MTFR1, MTOR, MTTP, MTX3, MYC, MYCBP, MYORG, NAA30, NAA50, NAB1, NAP1L1, NARS1, NAV1, NCEH1, NCSTN, NDUFA5, NEBL, NEDD4, NETO2, NFAT5, NFE2L1, NFIA, NFIB, NFIX, NHSL3,
NID1, NIN, NIPBL, NIPSNAP2, NKIRAS2, NKRF, NLGN1, NNT, NPAS2, NPY1R, NR2C2, NR3C1, NR3C2, NRDE2, NRIP1, NRSN2, NRXN1, NSG1, NTM, NTN4, NTRK2, NUBPL, NUCKS1, NUDCD3, NUDT19,
NUDT21, NUFIP2, NUMB, NUP160, NUP205, NUS1, OAF, OAS2, OCRL, OGT, ONECUT2, OPCML, OSBPL8, OSBPL9, OTUD6B, OVGP1, OXSR1, PABPC1, PAFAH1B1, PAG1, PAH, PAIP2, PALLD, PALM2AKAP2, PALS1,
PANK3, PAPOLA, PAPPA, PAPSS2, PATL1, PBRM1, PBX3, PCBP1, PCDH18, PCDH9, PCF11, PCMTD1, PCMTD2, PCP4, PCTP, PDCD4, PDCD6, PDCD6IP, PDE3A, PDE4B, PDE4D, PDGFC, PDGFRA, PDLIM5, PDP2,
PDRG1, PEBP1, PEG10, PEX19, PFN1, PGGT1B, PGR, PGRMC2, PGS1, PHACTR2, PHACTR4, PHC3, PHF3, PI15, PIM1, PIM3, PIP5K1A, PLCB1, PLEKHA5, PLEKHB1, PLOD2, PLXNA2, PMAIP1, PMP2, PNN,
PNP, PODXL, POGK, POGLUT3, POLR3D, POMP, POU2F1, POU3F2, PPCS, PPIF, PPM1D, PPP1R12B, PPP1R14C, PPP1R16B, PPP1R2, PPP1R3B, PPP2R5C, PRCP, PRDX1, PREPL, PRKAA1, PRKAA2, PRKAB2, PRKCA, PROSER2,
PRR12, PRRC2C, PSD3, PSMD12, PTBP1, PTEN, PTGFRN, PTK2, PTN, PTPN11, PTPN3, PTPRD, PUDP, PUM2, PURB, PVR, PWP1, QSER1, RAB14, RAB3B, RAB3GAP1, RAB3IP, RAB5B, RAB7A, RAB9A,
RAD51C, RAI14, RAPH1, RASD1, RASGRP3, RASL10B, RBFOX2, RBM15, RBM3, RBM47, RBPJ, RCAN2, RCN1, RCOR1, RDH14, RDX, REEP5, RESF1, REV3L, RFC3, RFK, RFX7, RHOJ, RHOU, RIMOC1,
RIT1, RNF11, RNF138, RNF141, RNF144B, ROCK1, ROCK2, RPRD1A, RPS3, RPS6KA3, RPS6KC1, RSRP1, RUFY2, RYK, SATB1, SATB2, SBK1, SCAF11, SCARA3, SCD, SCN1A, SCOC, SEC23A, SEC24B, SEC24C,
SEL1L, SELENOI, SEMA3D, SEMA5A, SEMA6A, SENP1, SEPHS2, SEPTIN11, SEPTIN2, SERBP1, SERPINB9, SET, SETD2, SF3B2, SFT2D3, SFXN5, SGK1, SGO1, SH2D3C, SH3RF3, SHOC2, SHTN1, SIGMAR1, SIM2, SIRT1,
SIX4, SKIL, SLC10A7, SLC16A1, SLC16A6, SLC16A9, SLC1A2, SLC1A3, SLC25A12, SLC25A23, SLC25A24, SLC25A32, SLC25A39, SLC25A4, SLC25A40, SLC26A6, SLC30A1, SLC35H1, SLC39A14, SLC39A6, SLC39A9, SLC44A1, SLC7A1, SLC7A11, SLC7A2,
SLMAP, SMAD4, SMAD5, SMAD7, SMARCA2, SMARCC1, SMG8, SMNDC1, SMPD3, SMURF1, SNAP25, SNX27, SOCS3, SORBS1, SORBS2, SORBS3, SOX11, SOX9, SP3, SPARC, SPAST, SPATA2, SPATS2, SPCS1, SPECC1L,
SPIN1, SPOCK1, SPOPL, SPRY2, SPTSSB, SRP19, SRPRA, SRRM4, SRSF1, SRSF10, SRSF12, SRSF2, SRSF3, SSR3, ST6GALNAC3, STAU1, STC2, STEAP2, STIM1, STK26, STK35, STK38L, STK39, STX16, STX6,
STXBP3, SUCO, SYDE1, SYT1, SYT14, SYVN1, TAB1, TAB2, TAF13, TAGLN, TAOK1, TARDBP, TASOR2, TATDN2, TBL1XR1, TBR1, TBX5, TCF12, TCF4, TEAD1, TECPR2, TENT2, TERF2IP, TET3, TFAP2A,
TGFBR2, TGM2, TGOLN2, THAP1, THAP5, THUMPD1, THUMPD3, TIE1, TIMM23B, TIMM23B-AGAP6, TIMP2, TIMP3, TIPARP, TM9SF4, TMED10, TMED2, TMED5, TMEFF2, TMEM106B, TMEM144, TMEM167A, TMEM170B, TMEM184C, TMEM223, TMEM245,
TMEM70, TMEM97, TNFRSF12A, TNKS, TNPO1, TNRC6A, TNRC6B, TNS1, TOMM5, TP53INP1, TPCN1, TPGS2, TPM1, TPM3, TPRG1L, TPT1, TRAF7, TRAM2, TRIM25, TRIM33, TRIM59, TRIM71, TRIQK, TRPS1, TSC22D1,
TSC22D2, TSHZ1, TSPAN14, TTC19, TTC3, TTC4, TTI1, TTL, TTLL7, TTN, TUBGCP4, TULP4, TXNDC12, TXNDC5, UBE2E3, UBE2G2, UBLCP1, UBOX5, UBQLN2, UCK1, UFL1, UFM1, UHMK1, USB1, USP3,
USP6NL, USP9X, UTRN, VAMP3, VAPA, VAPB, VCAN, VGLL3, VMA21, VMP1, VPS13A, VPS28, VPS35, VPS36, VPS37A, VSNL1, VSTM2B, VXN, WDFY1, WDR77, WNK1, WNT7B, XIAP, XPO7, XPOT,
XXYLT1, YIPF5, YTHDF3, YWHAQ, YWHAZ, ZBTB10, ZBTB34, ZBTB38, ZBTB4, ZBTB7A, ZC3H12C, ZC3H4, ZCCHC14, ZCCHC2, ZCCHC24, ZDHHC23, ZEB1, ZEB2, ZFAND3, ZFAND6, ZFHX3, ZFHX4, ZFP91, ZFR, ZFX,
ZKSCAN1, ZMYND11, ZNF117, ZNF12, ZNF134, ZNF138, ZNF148, ZNF280C, ZNF440, ZNF451, ZNF470, ZNF480, ZNF503, ZNF605, ZNF618, ZNF621, ZNF627, ZNF638, ZNF639, ZNF664, ZNF70, ZNF714, ZNF721, ZNF792, ZSWIM6
